Gene list: nuclear envelope organization (GO:0006998)
Species: Drosophila melanogaster
Database: FlyEnrichr library GO Biological Process GeneRIF
Set type: genes linked to the term through PubMed papers that mention both

Genes (9):
ari-1, Cap-H2, klar, koi, mud, Nup154, park, slmb, su(Hw)
